# PMC4654935-EMBJ-34-2840-s004.xlsx-Table EV2 Up-regulated sites-Gene

Organism: Homo sapiens
Source: Enrichr library Rummagene signatures
Set type: gene sets mined from supplementary tables of open-access papers
Resource: https://rummagene.com/

Labelled up (30):
TMEM51, RBM5, ZNF382, FKBP8, OCIAD1, NF1, PCNT, RAB8B, SLC27A3, RAB13, RAB1A, KDM1A, TENM1, RPS27A, SLC12A4, SLC7A3, RAB8A, CILK1, EIF2AK1, BRSK2, ARHGAP35, KBTBD11, RHOT2, HECTD2, EFHD2,
PCDH19, DLST, KCNH2, PINK1, BRWD3

Study: PMC4654935
